Organism: Homo sapiens
Source: Harmonizome dataset Pathway Commons Protein-Protein Interactions
Set type: interacting protein
Association: protein-protein associations from low-throughput or high-throughput protein-protein interaction data
Measurement: association by data aggregation

Genes (12):
NUP210 UBC SSU72 NDRG3 NEDD8 PPP4R3B COIL PALM2AKAP2 SMS NAGK UBE2H TXNL1

Gene set: LACTB2
lactamase, beta 2.  (NCBI Entrez Gene Database, 51110)
Link: http://www.ncbi.nlm.nih.gov/gene/51110
